G2/M transition of mitotic cell cycle
Candida dubliniensis CD36, Gene Ontology annotations

The mitotic cell cycle transition by which a cell in G2 commits to M phase. The process begins when the kinase activity of M cyclin/CDK complex reaches a threshold high enough for the cell cycle to proceed. This is accomplished by activating a positive feedback loop that results in the accumulation of unphosphorylated and active M cyclin/CDK complex.

Identifier: GO:0000086
Synonyms: mitotic G2/M transition
Parent terms: is a mitotic cell cycle phase transition; is a cell cycle G2/M phase transition
Aspect: biological process
Evidence codes: IEA electronic annotation

Genes annotated directly (1):
- CDC28 (cyclin-dependent serine/threonine-protein kinase): acts upstream of or within, IEA
